Organism: Mus musculus (genes given as human orthologs)
Source: Harmonizome dataset MPO Gene-Phenotype Associations
Set type: phenotype
Association: gene-phenotype associations from phenotyping studies of knockout mice
Measurement: association by various assays depending on phenotype

Genes (49):
- GRM1 (glutamate metabotropic receptor 1)
- NAGLU (N-acetyl-alpha-glucosaminidase)
- FOXC2 (forkhead box C2)
- AMPD2 (adenosine monophosphate deaminase 2)
- ACTN4 (actinin alpha 4)
- COL18A1 (collagen type XVIII alpha 1 chain)
- FAT1 (FAT atypical cadherin 1)
- CD55 (CD55 molecule (Cromer blood group))
- MPV17 (mitochondrial inner membrane protein MPV17)
- HPRT1 (hypoxanthine phosphoribosyltransferase 1)
- LMX1B (LIM homeobox transcription factor 1 beta)
- CD2AP (CD2 associated protein)
- ARHGDIA (Rho GDP dissociation inhibitor alpha)
- CCNI (cyclin I)
- PIK3C2A (phosphatidylinositol-4-phosphate 3-kinase catalytic subunit type 2 alpha)
- TCF21 (transcription factor 21)
- CRIM1 (cysteine rich transmembrane BMP regulator 1)
- PDGFRB (platelet derived growth factor receptor beta)
- MYO1E (myosin IE)
- NOTCH2 (notch receptor 2)
- ADIPOQ (adiponectin, C1Q and collagen domain containing)
- GDNF (glial cell derived neurotrophic factor)
- PTPRO (protein tyrosine phosphatase receptor type O)
- MYH9 (myosin heavy chain 9)
- LEP (leptin)
- NPHS1 (NPHS1 adhesion molecule, nephrin)
- CD151 (CD151 molecule (Raph blood group))
- RRM2B (ribonucleotide reductase regulatory TP53 inducible subunit M2B)
- WT1 (WT1 transcription factor)
- FAS (Fas cell surface death receptor)
- NPHS2 (NPHS2 stomatin family member, podocin)
- BCL2 (BCL2 apoptosis regulator)
- GNE (glucosamine (UDP-N-acetyl)-2-epimerase/N-acetylmannosamine kinase)
- COL4A3 (collagen type IV alpha 3 chain)
- PEX13 (peroxisomal biogenesis factor 13)
- PPT1 (palmitoyl-protein thioesterase 1)
- LAMA5 (laminin subunit alpha 5)
- MAFB (MAF bZIP transcription factor B)
- COL4A5 (collagen type IV alpha 5 chain)
- ITGA1 (integrin subunit alpha 1)
- ITGA3 (integrin subunit alpha 3)
- CCR2 (C-C motif chemokine receptor 2)
- LAMB2 (laminin subunit beta 2)
- DDR1 (discoidin domain receptor tyrosine kinase 1)
- PODXL (podocalyxin like)
- TAL1 (TAL bHLH transcription factor 1, erythroid differentiation factor)
- PDSS2 (decaprenyl diphosphate synthase subunit 2)
- GSTK1 (glutathione S-transferase kappa 1)
- FBLN1 (fibulin 1)

Gene set: abnormal glomerular capsule visceral layer morphology
any structural anomaly of the inner layer of the glomerular capsule surrounding the capillary endothelial cells and composed of highly specialized epithelial cells (podocytes) that are separated by filtration slits; the visceral layer is separated from the outer parietal layer by the urinary space (also known as the Bowman's or capsular space) (Mammalian Phenotype Ontology, MP_0011497)
Link: http://www.informatics.jax.org/searches/Phat.cgi?id=MP:0011497
